Organism: Bos taurus
Source: Gene Ontology annotations
Aspect: biological process
Evidence codes: IEA electronic annotation

Genes annotated directly (2):
- EDN1 (endothelin 1): involved in, IEA
- EDNRA (endothelin receptor type A): involved in, IEA

Further genes annotated to more specific terms (3):
- ASCL1 (achaete-scute family bHLH transcription factor 1)
- PHOX2B (paired like homeobox 2B)
- INSM1 (INSM transcriptional repressor 1)

GO term: noradrenergic neuron differentiation
The process in which a relatively unspecialized cell acquires specialized features of an noradrenergic neuron, a neuron that secretes noradrenaline.
Identifier: GO:0003357
Synonyms: norepinephrine secreting neuron differentiation
Parent terms: is a neuron differentiation
Child terms with annotated genes: noradrenergic neuron development (3); noradrenergic neuron fate commitment (1)
